Set: nervous system cancer
Species: Homo sapiens
Database: Harmonizome dataset GWASdb SNP-Disease Associations
Description: An organ system cancer located_in the nervous sytem that affects the central or peripheral nervous system. (Human Disease Ontology, DOID_3093)
Link: http://jjwanglab.org/gwasdb/gwasdb2/gwasdb2/go_trait/DOID:3093
Set type: disease
Association: gene-disease associations by manual GWAS curation
Measurement: genetic association by data aggregation from genome-wide association and other genetic association studies

Genes (95):
- BARD1 (BRCA1 associated RING domain 1)
- TERT (telomerase reverse transcriptase)
- CASC15 (cancer susceptibility 15)
- CDKN2B-AS1 (CDKN2B and CDKN2A antisense cis and trans regulatory RNA 1)
- LMO1 (LIM domain only 1)
- CDKN2B (cyclin dependent kinase inhibitor 2B)
- MLLT10 (MLLT10 histone lysine methyltransferase DOT1L cofactor)
- SLC25A24 (solute carrier family 25 member 24)
- RTEL1 (regulator of telomere elongation helicase 1)
- HACE1 (HECT domain and ankyrin repeat containing E3 ubiquitin protein ligase 1)
- PHLDB1 (pleckstrin homology like domain family B member 1)
- LRP1B (LDL receptor related protein 1B)
- HSD17B12 (hydroxysteroid 17-beta dehydrogenase 12)
- KIF26B (kinesin family member 26B)
- SHANK2 (SH3 and multiple ankyrin repeat domains 2)
- LIN28B (lin-28 RNA binding posttranscriptional regulator B)
- SMYD3 (SET and MYND domain containing 3)
- SLC24A3 (solute carrier family 24 member 3)
- SLC35A3 (solute carrier family 35 member A3)
- EGFR (epidermal growth factor receptor)
- DBT (dihydrolipoamide branched chain transacylase E2)
- RSRC1 (arginine and serine rich coiled-coil 1)
- TRAF5 (TNF receptor associated factor 5)
- CPZ (carboxypeptidase Z)
- XPO4 (exportin 4)
- DDX4 (DEAD-box helicase 4)
- ACOT11 (acyl-CoA thioesterase 11)
- SSBP2 (single stranded DNA binding protein 2)
- IKZF1 (IKAROS family zinc finger 1)
- PLA2G4A (phospholipase A2 group IVA)
- MIR205HG (MIR205 host gene)
- CALCOCO2 (calcium binding and coiled-coil domain 2)
- KAZN (kazrin, periplakin interacting protein)
- IL31RA (interleukin 31 receptor A)
- DNAH7 (dynein axonemal heavy chain 7)
- LRRC69 (leucine rich repeat containing 69)
- TIAM1 (TIAM Rac1 associated GEF 1)
- ABCA12 (ATP binding cassette subfamily A member 12)
- SVBP (small vasohibin binding protein)
- RLF (RLF zinc finger)
- MORC3 (MORC family CW-type zinc finger 3)
- STIM2 (stromal interaction molecule 2)
- PLD5 (phospholipase D family member 5)
- SLC39A10 (solute carrier family 39 member 10)
- SLC71A1 (solute carrier family 71 member 1)
- DRD1 (dopamine receptor D1)
- TRMT13 (tRNA methyltransferase 13)
- SPHKAP (SPHK1 interactor, AKAP domain containing)
- JARID2 (jumonji and AT-rich interaction domain containing 2)
- STK4 (serine/threonine kinase 4)
- PEX14 (peroxisomal biogenesis factor 14)
- SASS6 (SAS-6 centriolar assembly protein)
- RPRD2 (regulation of nuclear pre-mRNA domain containing 2)
- NXPH1 (neurexophilin 1)
- SKIC2 (SKI2 subunit of superkiller complex)
- NR5A2 (nuclear receptor subfamily 5 group A member 2)
- PNLIP (pancreatic lipase)
- SLC22A4 (solute carrier family 22 member 4)
- GLCCI1 (glucocorticoid induced 1)
- ATF6 (activating transcription factor 6)
- NRSN1 (neurensin 1)
- NKAIN3 (sodium/potassium transporting ATPase interacting 3)
- UGT1A10 (UDP glucuronosyltransferase family 1 member A10)
- IRF4 (interferon regulatory factor 4)
- TOX (thymocyte selection associated high mobility group box)
- SH3YL1 (SH3 and SYLF domain containing 1)
- OR2M7 (olfactory receptor family 2 subfamily M member 7)
- ABCC13 (ATP binding cassette subfamily C member 13 (pseudogene))
- SLC67A1-AS (SLC67A1 antisense RNA)
- MAMDC2 (MAM domain containing 2)
- LOC285768
- LEPR (leptin receptor)
- DDAH1 (dimethylarginine dimethylaminohydrolase 1)
- SDK1 (sidekick cell adhesion molecule 1)
- KCTD10 (potassium channel tetramerization domain containing 10)
- MED13L (mediator complex subunit 13L)
- PARD3B (par-3 family cell polarity regulator beta)
- KCNK10 (potassium two pore domain channel subfamily K member 10)
- MMAB (metabolism of cobalamin associated B)
- ANKAR (ankyrin and armadillo repeat containing)
- SLC38A9 (solute carrier family 38 member 9)
- UBE3B (ubiquitin protein ligase E3B)
- ARHGAP26 (Rho GTPase activating protein 26)
- TTLL6 (tubulin tyrosine ligase like 6)
- SFTA3 (surfactant associated 3)
- VWA3B (von Willebrand factor A domain containing 3B)
- PMS1 (PMS1 homolog 1, mismatch repair system component)
- DLGAP1 (DLG associated protein 1)
- SRBD1 (S1 RNA binding domain 1)
- PLSCR3 (phospholipid scramblase 3)
- MSRA (methionine sulfoxide reductase A)
- EXT1 (exostosin glycosyltransferase 1)
- SPP2 (secreted phosphoprotein 2)
- MVK (mevalonate kinase)
- DGKI (diacylglycerol kinase iota)
